# miR-330

Organism: Homo sapiens
Source: miRecords validated targets

Validated targets (1):
- VEGFA (vascular endothelial growth factor A): PMID 18320040
